# Angelman syndrome

Organism: Mus musculus
Source: Alliance of Genome Resources disease annotations
Evidence codes: IEA electronic annotation; TAS traceable author statement

A syndrome that is characterized by delayed development, intellectual disability, severe speech impairment, and problems with movement and balance.

Associated genes (3):
- Rnf4 (ring finger protein 4): marker via orthology, IEA based on RNF4 (Hsa)
- Snrpn (small nuclear ribonucleoprotein N): implicated, TAS (Snrpn<tm1Rsnk>) PMID:16368707
- Ube3a (ubiquitin protein ligase E3A): implicated, TAS (Ube3a<tm1Jwf>) PMID:11895368; TAS (Ube3a<tm1Alb>) PMID:9808466; TAS (Ube3a<tm1Yelg>) PMID:25866966; 1 more | implicated via orthology, IEA based on UBE3A (Hsa), Ube3a (Dme), Ube3a (Rno), ube3a (Dre)

Identifier: DOID:1932
Synonyms: AS; happy puppet syndrome; puppet children; puppetlike syndrome; UBE3A-RELATED CONDITION
Parent terms: is a chromosomal disease; is a syndrome; is a movement disease; is a Multiple Abnormalities
